Organism: Homo sapiens
Source: SMPDB, Enrichment Map gene sets

Genes (16):
SRM, CHDH, MTAP, IL4I1, SHMT1, DNMT1, AMD1, MAT2B, CTH, MSRB2, MSRB3, BHMT, MARS1, MAT2A, CBS, MTHFR

Pathway: Methionine Adenosyltransferase Deficiency
Identifier: SMP0000221
